Organism: Mus musculus
Source: Enrichr library miRTarBase 2017
Set type: experimentally supported targets of a microRNA
Resource: http://mirtarbase.mbc.nctu.edu.tw/

Genes (22):
- Ptpn21 (protein tyrosine phosphatase, non-receptor type 21)
- Rbak (RB-associated KRAB zinc finger)
- Iffo2 (intermediate filament family orphan 2)
- Mmp25 (matrix metallopeptidase 25)
- Ncan (neurocan)
- G3bp2 (G3BP stress granule assembly factor 2)
- Rnf169 (ring finger protein 169)
- Gdpgp1 (GDP-D-glucose phosphorylase 1)
- Pappa (pregnancy-associated plasma protein A)
- Sfxn3 (sideroflexin 3)
- Nuggc (nuclear GTPase, germinal center associated)
- C3ar1 (complement component 3a receptor 1)
- Rnf152 (ring finger protein 152)
- Ttyh1 (tweety family member 1)
- Magi2 (membrane associated guanylate kinase, WW and PDZ domain containing 2)
- Ednra (endothelin receptor type A)
- Pdpk1 (3-phosphoinositide dependent protein kinase 1)
- Syt15 (synaptotagmin XV)
- Stxbp5l (syntaxin binding protein 5-like)
- Tpgs2 (tubulin polyglutamylase complex subunit 2)
- CXORF21
- Homer2 (homer scaffolding protein 2)

Set: mmu-miR-3074-2-3p
